# YTTERBIUM

Organism: Homo sapiens
Source: DSigDB
Evidence: text mining of abstracts

Genes named with it (2):
- NOC2L (NOC2 like nucleolar associated transcriptional repressor): PMID 22466681, 23007128, 22103884, 23884178, 23882786
- PR@: PMID 24313811, 20023987, 24671310, 22471561, 21935549
